AP2M1 (Homo sapiens): relations recorded in MSigDB transcription factor motif sets

AP2M1 has its expression controlled by ATF4; ESRRA; FOXJ2; GATA1; JUN; MAF; MEIS1; SMAD4; SP1; STAT5B; TEAD1.